Set: Arp2/3 complex-mediated actin nucleation
Species: Homo sapiens
Database: Harmonizome dataset GO Biological Process Annotations 2023
Description: The actin nucleation process in which actin monomers combine to form a new branch on the side of an existing actin filament; mediated by the Arp2/3 protein complex and its interaction with other proteins. (Gene Ontology, GO_0034314)
Link: http://amigo.geneontology.org/amigo/term/GO_0034314
Set type: biological process
Association: gene-biological process associations from curated gene annotations
Measurement: association by literature curation

Genes (20):
- MAGEL2 (MAGE family member L2)
- JMY (junction mediating and regulatory protein, p53 cofactor)
- ARPC2 (actin related protein 2/3 complex subunit 2)
- ARPC1B (actin related protein 2/3 complex subunit 1B)
- WHAMM (WASP homolog associated with actin, golgi membranes and microtubules)
- ACTR3 (actin related protein 3)
- WASH6P (WASP family homolog 6, pseudogene)
- ARPC3 (actin related protein 2/3 complex subunit 3)
- ACTR2 (actin related protein 2)
- WASH4P (WASP family homolog 4, pseudogene)
- ARPC4 (actin related protein 2/3 complex subunit 4)
- ARPC5 (actin related protein 2/3 complex subunit 5)
- ARPC5L (actin related protein 2/3 complex subunit 5 like)
- WASH2P (WASP family homolog 2, pseudogene)
- TRIM27 (tripartite motif containing 27)
- ARPC1A (actin related protein 2/3 complex subunit 1A)
- WASHC1 (WASH complex subunit 1)
- WASH3P (WASP family homolog 3, pseudogene)
- WIPF3 (WAS/WASL interacting protein family member 3)
- IQGAP2 (IQ motif containing GTPase activating protein 2)
